BRD4 (Homo sapiens): relations recorded in MSigDB transcription factor motif sets

BRD4 has its expression controlled by KLF12; MYOD1; NR3C1; PAX4; PITX2; REPIN1; STAT5A; TAL1; TCF12; TCF3; TCF4; TFAP4.